Relations of Homo sapiens JDP2 in curated interaction databases, through Pathway Commons

JDP2 interacts with ATF2 (IntAct/BioGRID/HPRD) [PMID 11231009, 18307971, 18396163, 18671972, 20211142]; ATF4 (IntAct/BioGRID) [PMID 32296183]; ATF7 (IntAct/BioGRID) [PMID 18671972]; CREB5 (IntAct/BioGRID) [PMID 32296183]; CREBBP (HPRD) [PMID 12101239]; DDIT3 (IntAct/BioGRID) [PMID 32296183]; DDX39A (BioGRID) [PMID 32393512]; EEF1A1 (IntAct) [PMID 18671972]; EEF1D (IntAct) [PMID 18671972]; EEF1G (IntAct) [PMID 18671972]; ELAVL1 (BioGRID) [PMID 19322201]; EP300 (HPRD) [PMID 12101239]; GTF2H1 (IntAct/BioGRID) [PMID 20211142]; H4C1 (BioGRID) [PMID 30804502]; H4C11 (BioGRID) [PMID 30804502]; H4C12 (BioGRID) [PMID 30804502]; H4C13 (BioGRID) [PMID 30804502]; H4C14 (BioGRID) [PMID 30804502]; H4C15 (BioGRID) [PMID 30804502]; H4C16 (BioGRID) [PMID 30804502]; H4C2 (BioGRID) [PMID 30804502]; H4C3 (BioGRID) [PMID 30804502]; H4C4 (BioGRID) [PMID 30804502]; H4C5 (BioGRID) [PMID 30804502]; H4C6 (BioGRID) [PMID 30804502].
JDP2 interacts with H4C8 (BioGRID) [PMID 30804502]; H4C9 (BioGRID) [PMID 30804502]; HDAC1 (BioGRID) [PMID 22989952]; HDAC10 (BioGRID) [PMID 22989952]; HDAC4 (BioGRID) [PMID 22989952]; HDAC5 (BioGRID) [PMID 22989952]; HDAC6 (BioGRID) [PMID 22989952]; IRF2BP1 (IntAct/BioGRID) [PMID 18671972]; JUN (IntAct/BioGRID/HPRD) [PMID 9154808, 18671972, 25609649, 35271311]; JUNB (IntAct/HPRD) [PMID 9154808, 18671972, 20211142]; JUND (IntAct/BioGRID/HPRD) [PMID 9154808, 18671972]; KAT2B (HPRD) [PMID 12101239]; MAPK14 (HPRD) [PMID 12225289]; MAPK8 (HPRD) [PMID 12225289]; MAPK9 (BioGRID/HPRD) [PMID 12225289, 21749326]; NKX2-1 (BioGRID) [PMID 28192407]; PGR (IntAct/BioGRID/HPRD) [PMID 12101239, 17347654]; RPLP0 (IntAct) [PMID 18671972]; SNW1 (HPRD) [PMID 12101239]; TP53 (BioGRID) [PMID 31796886]; TRIM25 (BioGRID) [PMID 29117863]; VARS1 (IntAct) [PMID 18671972].
JDP2 is in a complex with ATF2 (IntAct) [PMID 11231009, 14681455, 23661758, 28186491, 31799611].